Organism: Gallus gallus
Source: Gene Ontology annotations
Aspect: biological process
Evidence codes: IBA biological aspect of ancestor; IEA electronic annotation

Genes annotated directly (1):
- VTA1 (vesicle trafficking 1): involved in, IEA; IBA

Genes annotated directly: involved in, IBA (5):
CHMP4B, CHMP4C, CHMP5, CHMP6, CHMP7

Further genes annotated to more specific terms (4):
SNF8, PTPN23, STAM, VPS36

GO term: late endosome to vacuole transport via multivesicular body sorting pathway
The directed movement of substances from endosomes to vacuoles by a pathway in which molecules are sorted into multivesicular bodies, which then fuse with the vacuole.
Identifier: GO:0032511
Synonyms: endosome to vacuole transport via MVB sorting pathway
Parent terms: is a endosome transport via multivesicular body sorting pathway; is a late endosome to vacuole transport
Child terms with annotated genes: protein transport to vacuole involved in ubiquitin-dependent protein catabolic process via the multivesicular body sorting pathway (4)
